# Naive B cell, Cerebrospinal fluid

Organism: Homo sapiens
Source: CellMarker 2.0
Tissue: Cerebrospinal fluid
Condition: normal

Marker genes (4):
- CD37 (CD37 molecule): experiment (PMID 34504491)
- CD74 (CD74 molecule): experiment (PMID 34504491)
- CD79A (CD79a molecule): experiment (PMID 34504491)
- IGHD (immunoglobulin heavy constant delta): experiment (PMID 34504491)

Cell Ontology: CL:0000788
Papers: The Role of Hemoglobin Subunit Delta in the Immunopathy of Multiple Sclerosis: Mitochondria Matters. Frontiers in immunology 2021 (PMID 34504491)
